Organism: Mus musculus
Source: TFLink, small-scale evidence

Targets (9):
- Apod (apolipoprotein D): inferred by curator [TRRUST]; PMID 20493910, 29087512
- Bik (BCL2-interacting killer): inferred by curator [TRRUST]; PMID 14594818, 29087512
- Blk (Blk proto-oncogene, Src family tyrosine kinase): inferred by curator [TRRUST]; PMID 14594818, 29087512
- Ccl12 (C-C motif chemokine ligand 12): inferred by curator [TRRUST]; PMID 29087512, 17045925
- Nfkb1 (nuclear factor of kappa light polypeptide gene enhancer in B cells 1, p105): inferred by curator [TRRUST]; PMID 20498636, 29087512, 17045925, 19268524
- Pax5 (paired box 5): inferred by curator [TRRUST]; PMID 14594818, 29087512
- Ptgs2 (prostaglandin-endoperoxide synthase 2): inferred by curator [TRRUST]; PMID 20498636, 29087512
- Rela (Rela proto-oncogene, NFKB subunit): inferred by curator [TRRUST]; PMID 29087512, 17045925
- Tlr4 (toll-like receptor 4): inferred by curator [TRRUST]; PMID 14706822, 29087512

Transcription factor: Apex1 (apurinic/apyrimidinic endonuclease 1)
